Gene set: tooth mineralization
Species: Homo sapiens
Database: Harmonizome dataset GO Biological Process Annotations 2025
Description: The process in which calcium salts are deposited into calcareous tooth structures such as dental enamel, dentin and cementum. (Gene Ontology, GO_0034505)
Link: http://amigo.geneontology.org/amigo/term/GO:0034505
Set type: biological process
Association: gene-biological process associations from curated gene annotations
Measurement: association by literature curation

Genes (10):
- AMELX (amelogenin X-linked)
- TBX1 (T-box transcription factor 1)
- FAM20C (FAM20C golgi associated secretory pathway kinase)
- HACD1 (3-hydroxyacyl-CoA dehydratase 1)
- COL1A1 (collagen type I alpha 1 chain)
- STIM1 (stromal interaction molecule 1)
- SLC24A4 (solute carrier family 24 member 4)
- TSPEAR (thrombospondin type laminin G domain and EAR repeats)
- FAM20A (FAM20A golgi associated secretory pathway pseudokinase)
- AMELY (amelogenin Y-linked)
